GO term: ethanolamine metabolic process
Species: Xenopus tropicalis
Database: Gene Ontology annotations
Description: The chemical reactions and pathways involving ethanolamine (2-aminoethanol), an important water-soluble base of phospholipid (phosphatidylethanolamine).
Identifier: GO:0006580
Synonyms: ethanolamine metabolism
Parent terms: is a amine metabolic process; is a primary alcohol metabolic process
Aspect: biological process
Evidence codes: IBA biological aspect of ancestor

Genes annotated directly (1):
- gde1 (glycerophosphodiester phosphodiesterase 1): involved in, IBA
